# plus-end-directed organelle transport along microtubule

Organism: Homo sapiens
Source: Gene Ontology annotations
Aspect: biological process
Evidence codes: TAS traceable author statement

The directed movement of an organelle towards the plus end of a microtubule, mediated by motor proteins. This process begins with the attachment of an organelle to a microtubule, and ends when the organelle reaches its final destination.

Genes annotated directly (1):
- MAPT (microtubule associated protein tau): involved in, TAS (occurs in CNS neuron (sensu Vertebrata); has target end location axon terminus) PMID:26363795

Further genes annotated to more specific terms (5):
KIF3B, KIF13A, FYCO1, KIFAP3, KIF3A

Identifier: GO:0072386
Synonyms: microtubule plus-end-directed organelle localization
Parent terms: is a organelle transport along microtubule
Child terms with annotated genes: plus-end-directed vesicle transport along microtubule (5)
